GO term: cellular response to lipoteichoic acid
Species: Rattus norvegicus
Database: Gene Ontology annotations
Description: Any process that results in a change in state or activity of a cell (in terms of movement, secretion, enzyme production, gene expression, etc.) as a result of a lipoteichoic acid stimulus; lipoteichoic acid is a major component of the cell wall of gram-positive bacteria and typically consists of a chain of glycerol-phosphate repeating units linked to a glycolipid anchor.
Identifier: GO:0071223
Synonyms: cellular response to LTA
Parent terms: is a response to lipoteichoic acid; is a cellular response to molecule of bacterial origin; is a cellular response to oxygen-containing compound
Aspect: biological process
Evidence codes: IEP expression pattern; ISO sequence orthology

Genes annotated directly (2):
- Tlr2 (toll-like receptor 2): acts upstream of or within, ISO | involved in, ISO
- Ccl20 (C-C motif chemokine ligand 20): involved in, IEP PMID:15618187

Genes annotated directly: acts upstream of or within, ISO (8):
LOC134486712, Cd36, Cd14, Tirap, Tlr4, Lbp, Ripk2, Cd36l1

Genes annotated directly: involved in, ISO (4):
- Defb43 (defensin beta 43)
- Mapk14 (mitogen activated protein kinase 14)
- Rela (RELA proto-oncogene, NF-kB subunit)
- Trem2 (triggering receptor expressed on myeloid cells 2)
